Relations of Homo sapiens ZDHHC16 in curated interaction databases, through Pathway Commons

ZDHHC16 interacts with ABL1 (BioGRID/HPRD) [PMID 12021275]; CCL1 (IntAct) [PMID 33179750]; CRYAA (BioGRID) [PMID 33961781]; MTNR1A (IntAct/BioGRID) [PMID 26514267]; PCK1 (BioGRID) [PMID 33961781]; PDXP (BioGRID) [PMID 33961781]; RIGI (BioGRID) [PMID 32513696]; TMED8 (IntAct/BioGRID) [PMID 32296183]; YIF1A (IntAct/BioGRID) [PMID 32296183].